microRNA set: Inactivation of CDC42 and RAC1
Species: Homo sapiens
Database: miEAA, miRPathDB Reactome mature

microRNAs (7):
hsa-miR-224-5p, hsa-miR-214-3p, hsa-miR-146a-5p, hsa-miR-330-3p, hsa-miR-29a-3p, hsa-miR-425-3p, hsa-miR-92b-5p
